Organism: Rattus norvegicus
Source: Gene Ontology annotations
Aspect: biological process
Evidence codes: IBA biological aspect of ancestor; IDA direct assay; IEA electronic annotation; IMP mutant phenotype; ISO sequence orthology; ISS sequence or structural similarity

Genes annotated directly (16):
- Acadm (acyl-CoA dehydrogenase medium chain): involved in, ISO
- Agl (amylo-alpha-1,6-glucosidase and 4-alpha-glucanotransferase): involved in, IEA
- Akt1 (AKT serine/threonine kinase 1): involved in, IMP PMID:10400692
- Epm2a (EPM2A glucan phosphatase, laforin): acts upstream of or within, ISO | involved in, IEA; ISO
- Gbe1 (1,4-alpha-glucan branching enzyme 1): involved in, IDA PMID:6449198; IEA; ISO
- Gck (glucokinase): involved in, IDA PMID:17028192
- Gyg1 (glycogenin 1): involved in, IDA PMID:10710493; IDA PMID:8224611; IBA; IEA; 1 more
- Gys1: acts upstream of or within, ISO | involved in, IDA PMID:6449198; IDA PMID:7671134; IEA; IBA; 1 more
- Gys2: involved in, IDA PMID:11415431; IDA PMID:114169; IDA PMID:15138155; IDA PMID:1731614; 4 more
- Nhlrc1 (NHL repeat containing E3 ubiquitin protein ligase 1): acts upstream of or within, ISO | involved in, IEA; ISO
- Nr1d1 (nuclear receptor subfamily 1, group D, member 1): involved in, ISS; ISO
- Per2 (period circadian regulator 2): involved in, ISS; ISO
- Pgm2 (phosphoglucomutase 2): involved in, IEA; ISO
- Ppp1r3c (protein phosphatase 1, regulatory subunit 3C): acts upstream of or within, ISO | involved in, ISS; ISO
- Ptges3 (prostaglandin E synthase 3): acts upstream of or within, ISO
- Ugp2 (UDP-glucose pyrophosphorylase 2): acts upstream of or within, ISO | involved in, IEA; ISO

GO term: glycogen biosynthetic process
The chemical reactions and pathways resulting in the formation of glycogen, a polydisperse, highly branched glucan composed of chains of D-glucose residues.
Identifier: GO:0005978
Synonyms: glycogen anabolism; glycogen biosynthesis; glycogen formation; glycogen synthesis
Parent terms: is a glycogen metabolic process; is a glucan biosynthetic process
